# Measurement of liver enzyme

Organism: Homo sapiens
Source: DisGeNET, all sources
Class: Laboratory Procedure

Score 0.1 to 0.3 (7):
- ABO (ABO, alpha 1-3-N-acetylgalactosaminyltransferase and alpha 1-3-galactosyltransferase)
- GGT1 (gamma-glutamyltransferase 1)
- GPLD1 (glycosylphosphatidylinositol specific phospholipase D1)
- ADAMTS13 (ADAM metallopeptidase with thrombospondin type 1 motif 13)
- C12orf43 (chromosome 12 open reading frame 43)
- PNPLA3 (patatin like domain 3, 1-acylglycerol-3-phosphate O-acyltransferase)
- JMJD1C (jumonji domain containing 1C)

UMLS: C0428321
